Gene list: MHR1
Species: Saccharomyces cerevisiae
Database: YeastEnrichr library PPI Hubs BioGRID 2018
Set type: interaction partners of the named gene

Genes (54):
- AEP1 (Aep1p)
- CALCOCO2
- CCNDBP1
- CCR4 (CCR4-NOT core exoribonuclease subunit CCR4)
- COX20 (Cox20p)
- DHH1 (DExD/H-box ATP-dependent RNA helicase DHH1)
- DIG1 (Dig1p)
- DVL2
- DVL3
- GAL4 (galactose-responsive transcription factor GAL4)
- GIS2 (mRNA-binding translational activator GIS2)
- GOLGA2
- IMG1 (mitochondrial 54S ribosomal protein bL19m IMG1)
- IMG2 (mitochondrial 54S ribosomal protein mL49 IMG2)
- LDOC1
- MID2 (Mid2p)
- MMS22 (Mms22p)
- MRP49 (mitochondrial 54S ribosomal protein mL61 MRP49)
- MRP7 (mitochondrial 54S ribosomal protein bL27m MRP7)
- MRPL1 (mitochondrial 54S ribosomal protein uL1m MRPL1)
- MRPL10 (mitochondrial 54S ribosomal protein uL15m MRPL10)
- MRPL13 (mitochondrial 54S ribosomal protein mL50 MRPL13)
- MRPL15 (mitochondrial 54S ribosomal protein mL57 MRPL15)
- MRPL16 (mitochondrial 54S ribosomal protein uL16m MRPL16)
- MRPL17 (mitochondrial 54S ribosomal protein mL46 MRPL17)
- MRPL19 (mitochondrial 54S ribosomal protein uL11m MRPL19)
- MRPL20 (mitochondrial 54S ribosomal protein mL58 MRPL20)
- MRPL22 (mitochondrial 54S ribosomal protein uL22m MRPL22)
- MRPL23 (mitochondrial 54S ribosomal protein uL13m MRPL23)
- MRPL28 (mitochondrial 54S ribosomal protein mL40 MRPL28)
- MRPL3 (mitochondrial 54S ribosomal protein mL44 MRPL3)
- MRPL35 (mitochondrial 54S ribosomal protein mL38 MRPL35)
- MRPL36 (mitochondrial 54S ribosomal protein bL31m MRPL36)
- MRPL4 (mitochondrial 54S ribosomal protein uL29m MRPL4)
- MRPL51 (mitochondrial 54S ribosomal protein mL43 MRPL51)
- MRPL7 (mitochondrial 54S ribosomal protein uL5m MRPL7)
- MRPL8 (mitochondrial 54S ribosomal protein bL17m MRPL8)
- MRPL9 (mitochondrial 54S ribosomal protein uL3m MRPL9)
- MTUS2
- NAB2 (mRNA-binding protein NAB2)
- PSTPIP1
- PUF3 (mRNA-binding protein PUF3)
- RIM1 (Rim1p)
- RSP5 (NEDD4 family E3 ubiquitin-protein ligase)
- RTC6 (mitochondrial 54S ribosomal protein bL36m RTC6)
- SHQ1 (Hsp90 cochaperone SHQ1)
- SLF1 (Slf1p)
- SPB4 (ATP-dependent RNA helicase SPB4)
- SRO9 (Sro9p)
- SSA1 (Hsp70 family ATPase SSA1)
- SSC1 (Hsp70 family ATPase SSC1)
- VAC14 (Vac14p)
- YML6 (mitochondrial 54S ribosomal protein uL4m YML6)
- ZBTB7B
